Organism: Homo sapiens
Source: Comparative Toxicogenomics Database

Marker or mechanism genes (51):
- ABO (ABO, alpha 1-3-N-acetylgalactosaminyltransferase and alpha 1-3-galactosyltransferase): PMID 29531354
- ACE (angiotensin I converting enzyme): PMID 15534175
- ALB (albumin): PMID 14514741, 16174931, 16809570, 17270091
- ANK2 (ankyrin 2): PMID 29531354
- APOA1 (apolipoprotein A1): PMID 19433014
- CASZ1 (castor zinc finger 1): PMID 29531354
- CDK6 (cyclin dependent kinase 6): PMID 29531354
- CXCR3 (C-X-C motif chemokine receptor 3): PMID 12374626
- EDN1 (endothelin 1): PMID 20083630
- EDNRA (endothelin receptor type A): PMID 29531354
- F2 (coagulation factor II, thrombin): PMID 15534175
- F5 (coagulation factor V): PMID 15534175
- FGA (fibrinogen alpha chain): PMID 29531354
- FOXF2 (forkhead box F2): PMID 29531354
- HDAC9 (histone deacetylase 9): PMID 22306652
- ICAM1 (intercellular adhesion molecule 1): PMID 20083630
- IL1B (interleukin 1 beta): PMID 10950380
- IL1RN (interleukin 1 receptor antagonist): PMID 12374626
- IL6 (interleukin 6): PMID 18319729
- IRF1 (interferon regulatory factor 1): PMID 12374626
- ITGA2B (integrin subunit alpha 2b): PMID 9445356
- ITGAV (integrin subunit alpha V): PMID 9445356
- ITGB3 (integrin subunit beta 3): PMID 9445356
- KCNK3 (potassium two pore domain channel subfamily K member 3): PMID 29531354
- LPA (lipoprotein(a)): PMID 10484779
- LRCH1 (leucine rich repeats and calponin homology domain containing 1): PMID 29531354
- MMP12 (matrix metallopeptidase 12): PMID 29531354
- MTHFR (methylenetetrahydrofolate reductase): PMID 15534175, 16681562, 19646848
- NKX2-5 (NK2 homeobox 5): PMID 29531354
- NOS2 (nitric oxide synthase 2): PMID 20083630
- PAOX (polyamine oxidase): PMID 16269634
- PDE3A (phosphodiesterase 3A): PMID 29531354
- PITX2 (paired like homeodomain 2): PMID 29531354
- PLA2G7 (phospholipase A2 group VII): PMID 21356620
- PLAT (plasminogen activator, tissue type): PMID 10171637, 10346413, 10436095, 10572812, 11061250
- PLAU (plasminogen activator, urokinase): PMID 12742636
- PRPF8 (pre-mRNA processing factor 8): PMID 29531354
- PTGS2 (prostaglandin-endoperoxide synthase 2): PMID 20083630
- RGS7 (regulator of G protein signaling 7): PMID 29531354
- SH2B3 (SH2B adaptor protein 3): PMID 29531354
- SH3PXD2A (SH3 and PX domains 2A): PMID 29531354
- SMOX (spermine oxidase): PMID 16269634
- SOD1 (superoxide dismutase 1): PMID 10698074
- TBX3 (T-box transcription factor 3): PMID 29531354
- TGFB1 (transforming growth factor beta 1): PMID 12374626
- TNF (tumor necrosis factor): PMID 10950380
- TSPAN2 (tetraspanin 2): PMID 29531354
- VKORC1 (vitamin K epoxide reductase complex subunit 1): PMID 16549638
- WNT2B (Wnt family member 2B): PMID 29531354
- ZCCHC14 (zinc finger CCHC-type containing 14): PMID 29531354
- ZFHX3 (zinc finger homeobox 3): PMID 29531354

Therapeutic target genes (5):
- ALB (albumin): PMID 14514741, 16174931, 16809570, 17270091
- HTR4 (5-hydroxytryptamine receptor 4): PMID 7886817
- PLAT (plasminogen activator, tissue type): PMID 10171637, 10346413, 10436095, 10572812, 11061250
- PRKAA2 (protein kinase AMP-activated catalytic subunit alpha 2): PMID 20847317
- UCP2 (uncoupling protein 2): PMID 12858170

Disease: Stroke
Identifier: MESH:D020521
